Set: Merkel cell carcinoma
Species: Homo sapiens
Database: Enrichr library Rare Diseases GeneRIF ARCHS4 Predictions
Set type: genes associated with a disease
Resource: https://www.ncbi.nlm.nih.gov/gene/about-generif

Genes (200):
ABCC1, ACIN1, ACTN1, ACTN4, ACTR2, ADAR, AKT1, ANAPC2, ANKRD52, AP1B1, APH1A, ARAP1, ARHGEF11, ARHGEF18, ARHGEF2, ATXN2L, ATXN7L3, B4GALT5, BAG6, BCL3, BCL9L, BLTP2, CANT1, CAPN1, CAPNS1,
CAPZB, CARM1, CCAR2, CCDC71, CDC42BPB, CENPB, CHMP4B, CHPF2, CIC, CLCN7, CMTR1, CNOT12, CNOT3, CPSF7, CTDSP1, CTSZ, CYFIP1, DCAF15, DLST, DNM2, DVL3, EHBP1L1, EHD1, EHD4, EIF4G1,
ELF4, ELL, ERF, FAM120A, FBRS, FBXL19, FLII, FLNA, FOSL2, FURIN, GAA, GAK, GANAB, GATAD2A, GNAI2, GNB1, GNB2, GRINA, GRN, HELZ2, HNRNPL, HNRNPUL1, HTT, IGF2R, IL4R,
INF2, INPPL1, INTS1, ISY1-RAB43, ITPKC, KDM5C, KHNYN, KLF13, KLF16, LAMP1, LASP1, LIMK2, LRP10, MAN2B1, MAPKAPK2, MARK2, MBD2, MGAT1, MGAT4B, MICALL1, MINK1, MMP14, MOGS, MSN, MYH9,
MYO1E, MYO9B, N4BP1, NACC1, NCOR2, NDST1, NELFB, NFE2L1, NFKB2, NIBAN2, NOP9, NUCB1, OGFR, PACSIN2, PBX2, PCNX3, PFKFB3, PHC2, PHRF1, PKM, PLCB3, PLEKHM2, PLEKHO2, PLXNB2, PNPLA6,
PPARD, PPP1R18, PPP1R9B, PPP6R1, PRKCD, PRRC2A, PTBP1, PXN, RAB35, RAB5C, RAD23B, RAPGEF1, REXO1, RNF19B, RPS6KA4, RXRA, SART1, SBF1, SBNO2, SCAF1, SDC1, SDF4, SEC16A, SEC61A1, SEPTIN9,
SH3BP1, SH3BP5L, SIRPA, SLC16A3, SLC39A7, SMG5, SPHK1, SRC, SREBF2, STAT6, STK24, STK40, STRN4, SUPT6H, SZRD1, TAOK2, TFE3, TICAM1, TJP2, TLN1, TMBIM1, TMEM127, TMEM259, TMEM63B, TNIP1,
TPD52L2, TPM4, TRAF7, TRAPPC10, TRAPPC14, TRIM25, TTYH3, U2AF2, UBE2Z, UNC93B1, UPF1, USF2, VASP, VAV2, WDR1, WDR81, XAB2, YKT6, ZC3H12A, ZC3H7B, ZDHHC5, ZNF710, ZNF865, ZSWIM8, ZYX
